# increased transitional stage B cell number

Organism: Mus musculus
Source: Mouse Genome Informatics, Mammalian Phenotype annotations of single-gene genotypes

greater number of immature B cells of an intermediate stage between the pre-B cell stage and the mature naive stage; transitional B cells express surface immunoglobulin, and are subject to the process of B cell selection

Genes whose perturbation gives this phenotype (15):
- Bcl2l11 (BCL2 like 11): Bcl2l11<tm1.1Ast>/Bcl2l11<tm1.1Ast> PMID:18275831; Bcl2l11<tm1Sjk>/Bcl2l11<tm1Sjk> PMID:16055554; Bcl2l11<tm1.1Ast>/Bcl2l11<tm1.1Ast> PMID:18299399
- Bmf (BCL2 modifying factor): Bmf<tm1.1Ast>/Bmf<tm1.1Ast> PMID:18299399
- Cd36 (CD36 molecule): Cd36<tm1Mfe>/Cd36<tm1Mfe> PMID:18097024
- Cd79a (CD79A antigen (immunoglobulin-associated alpha)): Cd79a<tm6Cgn>/Cd79a<tm6Cgn> PMID:16860757; Cd79a<tm1.1Rsky>/Cd79a<tm1.1Rsky> PMID:21841126
- Dlk1 (delta like non-canonical Notch ligand 1): Dlk1<tm1Srba>/Dlk1<tm1Srba> PMID:18513163
- Fas (Fas cell surface death receptor): Fas<lpr>/Fas<lpr> PMID:18275831
- Fli1 (Fli1 proto-oncogene, ETS transcription factor): Fli1<tm1.1Dkw>/Fli1<tm1.1Dkw> PMID:18641300
- Irf8 (interferon regulatory factor 8): Irf8<myls>/Irf8<+> PMID:21178004
- Ms4a1 (membrane-spanning 4-domains, subfamily A, member 1): Ms4a1<tm1Tft>/Ms4a1<tm1Tft> PMID:14688067
- Nfkb2 (nuclear factor of kappa light polypeptide gene enhancer in B cells 2, p49/p100): Nfkb2<Lym1>/Nfkb2<Lym1> PMID:18025196
- Prkcd (protein kinase C, delta): Prkcd<tm1Kin>/Prkcd<tm1Kin> PMID:16481047
- Ptprc (protein tyrosine phosphatase receptor type C): Ptprc<tm1Weis>/Ptprc<tm1Weis> PMID:19299707
- Tnfrsf13b (tumor necrosis factor receptor superfamily, member 13b): Tnfrsf13b<tm1Vmd>/Tnfrsf13b<tm1Vmd> PMID:11429549
- Traf3ip2 (TRAF3 interacting protein 2): Traf3ip2<tm1.1Lix>/Traf3ip2<tm1.1Lix> PMID:18624351
- Vav1 (vav guanine nucleotide exchange factor 1): Vav1<tm2Bbd>/Vav1<tm2Bbd> PMID:11376343

Further genes annotated to more specific terms (11):
- Plcg2 (phospholipase C, gamma 2)
- Eps15 (EGFR pathway substrate 15)
- Adgrg3 (adhesion G protein-coupled receptor G3)
- Arhgap17 (Rho GTPase activating protein 17)
- Son (Son DNA binding protein)
- Ppic (peptidylprolyl isomerase C)
- Mirc11
- Ptpn22 (protein tyrosine phosphatase, non-receptor type 22 (lymphoid))
- Akap13 (A kinase anchor protein 13)
- Card11 (caspase recruitment domain family, member 11)
- Niban3 (niban apoptosis regulator 3)

Identifier: MP:0008189
Synonyms: increased transitional B cell number; increased transitional stage B lymphocyte number; increased transitional stage B-cell number
Parent terms: is a abnormal transitional stage B cell morphology; is a increased immature B cell number
Child terms with annotated genes: increased transitional stage T1 B cell number (8); increased transitional stage T2 B cell number (6); increased transitional stage T3 B cell number (1)
